# Leukemia_Lin06_37genes

Organism: Homo sapiens
Source: GeneSigDB
Tissue: Leukemia
Study organism: Human
Platform: Custom cDNA Array
Source paper: PMID 16780769, Table11

Table 1. Genes that were positively expressed in the adherent culture U937 cells with MSCs

Genes (35):
BCL3, BEX3, CBL, CBLB, CCNG2, CDC25C, CDC27, CDK7, CDKN2D, DAPK2, DDIT3, DNASE1, DNASE1L1, E2F1, FASTK, HLA-C, IGFBP2, IGFBP4, JUN, LTA, LTB, MAP3K1, MAPK3, MAPK8, MCL1,
MNAT1, NUMA1, PLEKHG5, PPP1R15A, PSEN2, PTGS2, QSOX1, SDC1, SREBF1, TNFRSF1A
